Organism: Homo sapiens
Source: GenCC gene-disease validity submissions

Genes (1):
- YY1AP1 (YY1 associated protein 1): moderate (autosomal recessive, Ambry Genetics); strong (autosomal recessive, Genomics England PanelApp); strong (autosomal recessive, Labcorp Genetics (formerly Invitae)) PMID:27939641 PMID:30556293; supportive (autosomal dominant, Orphanet) PMID:27939641; 1 more

Disease: grange syndrome
Identifier: MONDO:0011243
